Compound: EFAVIRENZ
Species: Homo sapiens
Database: Probes & Drugs

Targets (29):
- ABCG2 (ATP binding cassette subfamily G member 2 (JR blood group)): cellular pActivity 4.69
- ADORA3 (adenosine A3 receptor): biochemical pActivity 5.22
- ADRB1 (adrenoceptor beta 1): biochemical pActivity 4.72
- AGTR1 (angiotensin II receptor type 1): biochemical pActivity 4.89
- AR (androgen receptor): biochemical pActivity 4.57
- CACNA1C (calcium voltage-gated channel subunit alpha1 C): biochemical pActivity 4.72
- CCKBR (cholecystokinin B receptor): biochemical pActivity 4.35
- CNR1 (cannabinoid receptor 1): biochemical pActivity 4.68
- CYP3A4 (cytochrome P450 family 3 subfamily A member 4): inhibitor; biochemical pActivity 4.76
- CYP46A1 (cytochrome P450 family 46 subfamily A member 1): biochemical pActivity 5.3
- ERVW-1 (endogenous retrovirus group W member 1, envelope): cellular pActivity 8.46
- ERVW-4 (endogenous retrovirus group W member 4): inhibitor; biochemical pActivity 7.42; cellular pActivity 7.36; drug target
- FTL (ferritin light chain): biochemical pActivity 4.5
- GAG-POL: biochemical pActivity 7.46
- HTR2A (5-hydroxytryptamine receptor 2A): biochemical pActivity 5.42; cellular pActivity 4.57
- HTR2C (5-hydroxytryptamine receptor 2C): biochemical pActivity 5.25
- MAPK1 (mitogen-activated protein kinase 1): biochemical pActivity 4.8
- MAPT (microtubule associated protein tau): biochemical pActivity 4.55
- NPSR1 (neuropeptide S receptor 1): biochemical pActivity 5.0
- NR1I2 (nuclear receptor subfamily 1 group I member 2): biochemical pActivity 4.72
- NR3C1 (nuclear receptor subfamily 3 group C member 1): biochemical pActivity 5.57
- OPRK1 (opioid receptor kappa 1): biochemical pActivity 5.31
- PDE3A (phosphodiesterase 3A): biochemical pActivity 4.62
- PDE4D (phosphodiesterase 4D): biochemical pActivity 4.83
- PGR (progesterone receptor): biochemical pActivity 4.85
- PPARG (peroxisome proliferator activated receptor gamma): biochemical pActivity 4.75
- RORC (RAR related orphan receptor C): biochemical pActivity 4.9
- SLC6A2 (solute carrier family 6 member 2): biochemical pActivity 4.82
- SLC6A3 (solute carrier family 6 member 3): biochemical pActivity 4.75
